# TORC2 signaling

Organism: Gallus gallus
Source: Gene Ontology annotations
Aspect: biological process
Evidence codes: IBA biological aspect of ancestor; IEA electronic annotation; ISS sequence or structural similarity

A series of intracellular molecular signals mediated by TORC2; TOR (rapamycin-insensitive companion of TOR) in complex with at least Rictor (regulatory-associated protein of TOR), or orthologs of, and other signaling components.

Genes annotated directly (8):
- MLST8 (MTOR associated protein, LST8 homolog): involved in, IEA
- MTOR (mechanistic target of rapamycin): involved in, IBA; IEA
- SESN3 (sestrin 3): involved in, IEA
- PRR5L (proline rich 5 like): involved in, IBA; IEA
- PINK1 (PTEN induced putative kinase 1): involved in, IEA
- SYAP1 (synapse associated protein 1): involved in, IBA; IEA
- PRR5 (proline rich 5): involved in, IBA
- MAPKAP1 (mitogen-activated protein kinase associated protein 1): involved in, ISS; IBA; IEA

Identifier: GO:0038203
Synonyms: TORC2 signal transduction
Parent terms: is a TOR signaling
